Organism: Homo sapiens
Source: ChIP-Atlas target genes
Method: ChIP-seq peaks within 1 kb of the transcription start site, averaged over public experiments; at most 1,000 genes are listed

Genes ranked by mean peak score (463):
DRAP1, C11orf68, SPATC1L, HSPA1L, HSPA1A, HSPA1B, FAM227B, DTWD1, GP1BB, PSMD6, ATXN7L2, EVI5L, LZTR1, SP2, KMT2A, DGCR6L, RTL10, GNB1L, OPA1, TOP3B, NUP214, MTRNR2L8, TRIM37, DPY19L4, TRMT2A,
RANBP1, GORASP2, PFDN4, ZNF217, UBE2L3, PRAME, GABPB1, SCRIB, PARD6B, SNAP29, PI4KA, OTUD7B, VWA7, USP32, POLR2J3, HNRNPL, COLEC11, PHF19, EXOG, SMIM14, TRIP4, BAZ2A, H4C9, SSBP2, MARCHF2,
TMEM168, MTRNR2L2, DHX16, ZNF74, TRUB2, COQ4, ZMPSTE24, MRPL40, HIRA, RAB5B, DNAJB2, BRIP1, GYPB, SFPQ, CCDC97, ZBTB45, NCOA3, PRKAB2, CHD1L, PPM1D, SIRT1, THAP7, HSPE1-MOB4, HSPE1, HSPD1,
ATR, CCNT2, RTEL1, POM121, TOR1AIP1, SCNM1, LYSMD1, PEX3, CIC, ADAT2, KEAP1, MAZ, ERLIN2, KLHL12, REPIN1, PXK, MTF2, DSTYK, MYL12A, YTHDF2, ILF3, SKIL, DYNLT2, NOTCH2NLB, ERMARD,
MAD2L1BP, DDX41, FLOT1, ZNF668, ZNF646, DMTF1, NOTCH2, TMTC3, CEP290, HEXA, DGCR8, VTA1, PAXBP1, NMBR, DNM2, DNAJC2, YPEL1, NUF2, FAM3C, GNPDA1, ZSCAN12, TSPAN10, TOMM40, PPP3CB, NPLOC4,
ARPP19, MAP3K4, RGPD2, RGPD1, COPS6, NFU1, MRPS33, RNFT1, DCLRE1B, AP4B1, SPPL2A, EPRS1, SNAP47, JMJD4, SLC35A4, H4C15, H4C14, CNOT4, APBB3, GYPE, EZH2, NOTCH2NLC, LSM2, MIS18A, EXOC2,
SRSF11, LRRC40, IQUB, CLCN7, SF3A3, PKN2, CHCHD2, TNPO1, AP4E1, NOTCH2NLA, HEBP2, CDK11A, ZNF282, TIMM23, ZNF398, TMEM242, MRPL48, COPB1, INTS5, ZNF501, APPBP2, PCMT1, ICAM2, ZGPAT, ZC3H6,
SSNA1, PDIK1L, HMBS, ARFRP1, ANAPC2, USP8, SPRED1, RFX1, PAK1IP1, C6orf52, ATXN7, TSEN15, SMN2, SMN1, SMARCD2, INTS4, FAF1, INPP5K, GTF2H3, EIF2B1, BLOC1S6, INPP5E, FZD1, CTNNB1, BIRC6,
ADI1, ZNF212, RHEB, PLEKHM3, CCDC88A, MED23, JUND, COA6, ZNF609, TBCCD1, SPNS1, PRELID3B, CYB5B, SSBP1, SEPSECS, PKM, EIF1AD, BANF1, VPS13C, PUM2, PCIF1, GTF3C2, FGF9, CASP2, RINT1,
NAMPT, CREBL2, ZNF239, SRFBP1, RPTOR, RANBP3, RAB3GAP2, NDUFS7, H4C3, TBC1D5, SLC33A1, ZNF76, BCR, SASS6, KIF15, KIAA1143, IRF2BPL, FRA10AC1, ATL2, PPCDC, KANSL3, CDC42BPA, PPP1R12C, NUP54, DDI2,
ST7, SLC25A32, LOC100289561, KDM3A, DCAF13, ATF3, ACP5, ZMYND8, HUS1, H3C15, H3C14, COX5A, PTRHD1, EXOSC6, CENPO, ARL8B, DYNC1I2, SENP8, NEK2, MYO9A, BRF2, NME1-NME2, NME1, MYL12B, GSPT1,
SHROOM1, S100Z, RCOR3, RAB10, ZNF397, TRMT1, TRIAP1, TMED1, HEATR6, COG7, NEU1, EIF3E, CPPED1, ZNF84, ZNF331, STYXL1, HIKESHI, NDUFAF1, SLC33A2, FAM133B, VWA8, P4HA1, ALKBH7, TSC1, GFI1B,
EIF2B3, INTS15, SUGCT, SMIM12, SLC27A4, MPLKIP, GALE, DEGS1, CCNC, ATG5, ZCCHC8, VIRMA, TEX14, SYF2, SMG7, RMND5B, RAD51C, NUP153, DHDDS, TARS1, MARCHF7, KIAA1586, SPINK4, RPL22, POT1,
NOL11, LSM14B, CTCF, MAD2L2, GRHL3, UBFD1, NAPA, KHDRBS1, EARS2, ZNF510, TADA1, SIRT4, RAD50, SRPK1, CEP295, UCHL5, TOMM20, SCAP, RO60, RNF32, GPANK1, CSNK2B, MTRFR, ZSCAN22, UTP3,
LRCH4, KIFC1, HBP1, FBXO24, ATP11A, TRAM1, SNRPD1, EEF1A1, BCAS3, VWDE, SLC24A1, INTS14, THOC3, DENND2C, NBPF1, GXYLT1, FITM2, EMC2, SLC25A40, PPP1R8, DDX18, DBF4, BAX, ZNF280D, SRRT,
SIKE1, EIF2D, CCDC71L, ZNF184, SUPT7L, SLC4A1AP, PGRMC2, IQSEC3, IFI16, ATOSA, DIP2A, SNX30, PTPN4, GTPBP8, CYP24A1, WASL, SLC27A2, SFSWAP, CSTF1, AURKA, SDHAF3, NUDT9, NBN, PKIG, HNRNPD,
ERCC5, PDIA4, CAPZA2, ZNF197, VPS29, USP36, RAD9B, RAB32, GOLGA7, ZNF367, ZNF22, SAYSD1, RAD52, TRIM33, RANBP9, KLHL18, KIF9, HMGN4, ATP2B4, MARS1, ATAD2, ARHGAP9, ZNF225, UFD1, CDC45,
BAG6, LRCH3, DYNLT4, SH3YL1, RBL1, PGK1, DGAT1, BTBD19, ACP1, THUMPD3, TMPPE, GLB1, ZNF484, H4C8, TPR, RAB5A, PRRC2A, ODR4, KHSRP, H1-3, GTF2H4, EFHB, ZNF596, SPRING1, RNFT2,
NEURL4, CALM2, CCRL2, MRPS18C, KIF2A, HELQ, MAST4, MFN2, UTS2B, CCDC50, MIA3, MYOD1, SOCS2

Factor: METTL3 (methyltransferase 3, N6-adenosine-methyltransferase complex catalytic subunit)
